G protein-coupled receptor signaling pathway
Candidozyma auris, Gene Ontology annotations

The series of molecular signals initiated by a ligand binding to its receptor, in which the activated receptor promotes the exchange of GDP for GTP on the alpha-subunit of an associated heterotrimeric G-protein complex. The GTP-bound activated alpha-G-protein then dissociates from the beta- and gamma-subunits to further transmit the signal within the cell. The pathway begins with receptor-ligand interaction, and ends with regulation of a downstream cellular process. The pathway can start from the plasma membrane, Golgi or nuclear membrane.

Identifier: GO:0007186
Synonyms: G protein coupled receptor protein signaling pathway; G protein coupled receptor protein signalling pathway; G-protein coupled receptor protein signal transduction; G-protein coupled receptor protein signaling pathway; G-protein coupled receptor signalling pathway; G-protein-coupled receptor protein signalling pathway
Parent terms: is a signal transduction
Child terms with annotated genes: adenylate cyclase-modulating G protein-coupled receptor signaling pathway (8)
Aspect: biological process
Evidence codes: IEA electronic annotation

Genes annotated directly: acts upstream of or within, IEA (9):
GPA2 CJI97_002260 B9J08_005094 CJI97_002688 B9J08_005083 B9J08_002069 B9J08_003972 CJI97_005168 CJI97_004051

Further genes annotated to more specific terms (5):
BCY1, B9J08_005367, B9J08_003037, CYR1, TPK2
